# Limb-girdle muscular dystrophy

Organism: Homo sapiens
Source: Human Phenotype Ontology gene annotations

Muscular dystrophy affecting the muscles of the limb girdle (the hips and shoulders).

Genes with this phenotype in their diseases (17):
- ACTA1 (actin alpha 1, skeletal muscle): Zebra body myopathy (ORPHA:97240, very frequent)
- ANO5 (anoctamin 5): Anoctamin-5-related limb-girdle muscular dystrophy R12 (ORPHA:206549, very frequent)
- CRPPA (CDP-L-ribitol pyrophosphorylase A): autosomal recessive limb-girdle muscular dystrophy type 2U (OMIM:616052)
- DAG1 (dystroglycan 1): Alpha-dystroglycan-related limb-girdle muscular dystrophy R16 (ORPHA:280333, very frequent)
- DPM3 (dolichyl-phosphate mannosyltransferase subunit 3, regulatory): DPM3-congenital disorder of glycosylation (OMIM:612937, 1/1)
- EMD (emerin): X-linked Emery-Dreifuss muscular dystrophy (ORPHA:98863, very frequent)
- FHL1 (four and a half LIM domains 1): X-linked Emery-Dreifuss muscular dystrophy (ORPHA:98863, very frequent)
- HNRNPA1 (heterogeneous nuclear ribonucleoprotein A1): inclusion body myopathy with early-onset Paget disease with or without frontotemporal dementia 3 (OMIM:615424)
- HNRNPDL (heterogeneous nuclear ribonucleoprotein D like): autosomal dominant limb-girdle muscular dystrophy type 1G (OMIM:609115)
- LMNA (lamin A/C): Emery-Dreifuss muscular dystrophy 2, autosomal dominant (OMIM:181350); Autosomal recessive Emery-Dreifuss muscular dystrophy (ORPHA:98855, very frequent); Autosomal dominant Emery-Dreifuss muscular dystrophy (ORPHA:98853, very frequent)
- POGLUT1 (protein O-glucosyltransferase 1): autosomal recessive limb-girdle muscular dystrophy type 2R1 (OMIM:617232, 4/4)
- POMT2 (protein O-mannosyltransferase 2): POMT2-related limb-girdle muscular dystrophy R14 (ORPHA:206559, very frequent)
- SGCA (sarcoglycan alpha): autosomal recessive limb-girdle muscular dystrophy type 2D (OMIM:608099)
- SYNE1 (spectrin repeat containing nuclear envelope protein 1): Autosomal dominant Emery-Dreifuss muscular dystrophy (ORPHA:98853, very frequent)
- SYNE2 (spectrin repeat containing nuclear envelope protein 2): Autosomal dominant Emery-Dreifuss muscular dystrophy (ORPHA:98853, very frequent)
- TMEM43 (transmembrane protein 43): Autosomal dominant Emery-Dreifuss muscular dystrophy (ORPHA:98853, very frequent)
- TRAPPC11 (trafficking protein particle complex subunit 11): TRAPPC11-related limb-girdle muscular dystrophy R18 (ORPHA:369840, frequent); Intellectual disability-hyperkinetic movement-truncal ataxia syndrome (ORPHA:369847, frequent); autosomal recessive limb-girdle muscular dystrophy type R18 (OMIM:615356, 8/8)

Identifier: HP:0006785
Synonyms: limb girdle muscular dystrophy
Parent terms: is a Muscular dystrophy; is a Limb-girdle muscle atrophy
